Organism: Xenopus tropicalis
Source: Alliance of Genome Resources disease annotations
Evidence codes: IEA electronic annotation

Associated genes (1):
- pacs1 (phosphofurin acidic cluster sorting protein 1): implicated via orthology, IEA based on PACS1 (Hsa)

Disease: Schuurs-Hoeijmakers syndrome
An autosomal dominant intellectual developmental disorder that has material basis in an autosomal dominant mutation of the PACS1 gene on chromosome 11q13.1-q13.2.
Identifier: DOID:0070047
Synonyms: autosomal dominant intellectual developmental disorder 17; autosomal dominant mental retardation 17; MRD17; PACS1-RELATED CONDITION; SHMS
Parent terms: is a autosomal dominant intellectual developmental disorder; is a syndrome
